# Superior colliculus, motor related, deep gray layer

Organism: Mus musculus
Source: Enrichr library Allen Brain Atlas
Set type: genes expressed above or below the brain average in a brain structure
Resource: http://www.brain-map.org/

Up-regulated or higher (301):
Col16a1, Dzip3, Abcb4, Mab21l1, Opn1sw, Exd1, Tmprss3, Kcnk18, ZNF23, Tmem154, Rps8, Asl, Psd4, Spag5, Amigo2, Plcxd3, Tmem163, Lrrtm2, Gata3, Trim10, Vamp4, Mef2a, Nr2e1, Tyrp1, Or4n5,
Hpse2, Gstcd, Lypd6b, Ndn, Tlcd2, Prpf4, Ppp2r3a, Tcerg1l, Clu, Pitx2, Hsf4, Fcna, Slc4a1ap, Lef1, Acsf3, Disp1, Hoxb8, Crebl2, Nkrf, Ttpa, Icmt, Ubfd1, Cdca5, Arhgef15, Auh,
KIAA1024L, Klhl17, Tiparp, Rasl12, Col15a1, Cstf2, Pelo, Slco4c1, Fcrl1, Rasgrp2, Bcl10, Cysltr2, Rtkn2, Ramp1, Vsig10l, Slc5a12, Arrb2, Adra2b, Slc6a11, Lypd4, Dpp4, Slc12a5, Vma12, Cubn, Agrn,
Dnajb7, Hs6st2, Mastl, Srpk3, Scgn, Specc1, Plscr5, Tspan2, Rfx7, Vwa5b2, Rcan2, VN1R4, Fn3k, Disp2, Ndc80, Pdcl2, Epha10, Opalin, Slc8a3, Hoxd9, Pkib, Actn2, Ffar3, Dsg4, Fxyd3,
Phlpp2, TAS2R16, Setx, Sncg, Cdc7, Slc1a6, Cntnap1, Btn2a2, Mtus2, Nap1l2, Llgl1, Pou4f1, Actbl2, OR1S1, Hjurp, Ppp3r2, Gpr183, Tmem39a, Slc25a43, Ppp1r27, Il33, Mthfs, Lrrc61, C10ORF107, Pnkd,
Pirb, Nova1, Nup35, Otos, Krt81, Pam, Wdr73, Nbas, Sema3f, Ripor3, Zfp467, Osbpl9, Pim3, Glra3, Nek3, Bend6, Kif13a, Oprd1, Spo11, Rxrg, Rpl13, Rag2, Tubal3, Epha8, Angpt4,
Pip5kl1, Adh4, Rgs17, Nat8l, Nrk, Itpr3, Cxcl5, C10ORF82, Nr2f2, Map4k2, Scamp3, C1ORF53, Rnase1, Ildr1, Pik3cb, Spink1, Traf4, Eif4ebp2, Zfp593, C8ORF76, Tmem236, Ca14, Axin2, Prss41, Plekhh1,
Efhc1, Wbp2nl, Pigh, Nap1l3, Rnase12, Ephb1, Ifna4, Dnajc27, Pdk3, Cpeb2, C19ORF66, Plcxd2, Gabrr1, Il7r, Haghl, C10ORF71, Dsg3, Cdh24, Vamp1, Col11a1, Ccdc51, Zmiz2, Akr1b10, Pank2, Oplah,
Lrrc3c, Cygb, Npas1, Pum1, SLFN12L, Gkn2, Ly6g6d, Rnd1, Tssk2, Cdkl1, ZNF726, Aqp2, Cdc37l1, Rwdd2a, Txndc8, Ppil4, Chrna4, Ncr1, Ubqln2, Tmbim4, Plac8l1, Hdac11, Mill2, Npnt, Arid1b,
Grip2, Leprotl1, Otx2, Syt2, Naglu, Cd83, C4ORF46, Washc4, Ss18l2, Pglyrp1, Neto2, Clgn, Rnase11, Pfkfb1, Rasgrf2, Slc17a6, Ap1s2, Podxl2, Pcdhga2, Bnc2, Kcnab3, Ccr10, Taf15, Neurod4, H2ac15,
Kcna2, Tcf7l2, Trim66, Marchf11, Peg3, Gjd3, Cachd1, Kat8, Setdb1, C1ORF146, Srl, Gpc5, Sema6a, Foxf2, Lgi3, Pigl, Mpl, Fyttd1, Ube2e1, Cldn7, Stxbp1, Ece2, Pnpla6, Aldh1l1, Dcp2,
Tigd2, Zfp37, ZNF398, Nudt6, Ltbp3, Ptchd3, Plb1, Pcdh18, Tfap2b, Plcb4, Calcrl, KIAA0930, Cbln2, Helt, Ergic2, Rnd2, Hgf, Plk5, Lims2, Ampd1, Apln, Avil, Eml2, Sox15, Klhl1,
Khdrbs2

Down-regulated or lower (300):
Abca6, Abhd12b, Abhd2, Acads, Acp2, Actn4, Adam11, Adh7, Adi1, Agfg2, Aimp2, Angpt2, Anxa7, Arf3, Arhgap25, Armc7, Arpc2, Ascc2, Bnc1, Atf3, Atg4a, Atp12a, Auts2, Bambi, Bcl2l10,
Bcl2l11, Bcl7c, Bcorl1, Bcr, Bhlha15, Btn1a1, C19ORF47, C1ORF35, C1ORF85, C1qtnf7, C3ORF38, C8ORF37, Calml4, Camk1g, Carm1, Cav2, Ccn4, Ccr5, Cd226, Cd300ld, Cd37, Cd8b1, Cdc14b, Cdc34, Cep350,
Cfap68, Chchd6, Chrm4, Cimap1c, Cisd3, Cln3, Clptm1l, Cntd1, Col19a1, Col5a2, Coq8b, Cox10, Creb1, Creb3l3, Crh, Crtap, Crtc2, Csrnp2, Ctsz, Dcdc2a, Dcxr, Ddah2, Dhcr7, Dhrs1, Dhx40,
Dnaja4, Dnajb4, Dsg1a, Ears2, Ech1, Efl1, Egln2, Eif1ad, Enox2, Epx, Erlin2, Esr2, F2, Fabp3, Fabp5, Fahd1, Fam178b, Fance, Fap, Fbxo6, Fbxo8, Fgd2, Fgd3, Fgf6, Fhl2,
Fktn, Fn1, Fndc3b, Frg1, Gba2, Gcat, Gemin4, Get4, Gja5, Glce, Gpn2, Gpr45, Grhl1, Guca1a, Guca1b, Hadh, Ppox, Hinfp, Hivep3, Homer2, Hrh1, Hsf2, Htr3b, Igf2bp3, Ikzf3,
Il16, Il20rb, Kcnk13, Kcnmb4, Kcnv1, Kctd6, Klhl25, Kmo, Kmt5c, Kras, Lancl2, Larp1, Lhx6, Lins1, Lman2l, Lmbr1l, Lmbrd1, Lmo2, Lmo7, Lrp5, Lrrc58, Lrrc8a, Lysmd4, Lyzl1, Maml3,
Manbal, Marveld2, Matn1, Mbtd1, Mcee, Mcoln3, Mcrs1, Met, Mettl6, Mms22l, Morn3, Mrps12, Mms19, Msl1, Mstn, Mthfd1l, Myh4, Myo5b, Naa16, Nab1, Ncstn, Ndst1, Nipsnap3a, Nmb, Nol11,
Npas4, Nr3c1, Nsmce1, Ntsr1, Nuak1, Nucb2, Nuf2, Olfml2b, Oma1, Osgin1, Otol1, Palmd, Pan3, Paox, Pcgf6, Pds5b, Pdzk1ip1, Pgd, Pgm2, Phf23, Pibf1, Pkp2, Pla2g15, Pla2g2c, Plbd1,
Pnmt, Poc1a, Polr3g, Ppfia2, Ppm1d, Prkcz, Proc, Proz, Prrc1, Prss23, Ptprr, Pwp1, Rab3b, Rag1, Ramp3, Rassf7, Rcc1l, Reep6, Retreg1, Rexo2, Rmnd1, Rnf121, Rnf144b, Rnf167, Rnf40,
Rnpepl1, Rnps1, Rpa3, Rpl18a, Rpl7l1, Rps13, Rps6kl1, Rrp36, Rspo3, Rundc1, Ryr1, Sap18, Scrg1, Sdc4, Sel1l3, Sema3a, SERPINA1, Wbp4, Slc16a10, Slc16a14, Slc17a3, Slc22a8, Slc26a8, Slc41a3, Slc7a1,
Slit3, Smyd4, Son, Sorbs2, Xdh, Spata2l, Srpx, Tbck, Tbxas1, Tceal5, TCTE3, Tex22, Thop1, Tm6sf1, Tmem114, Tmem168, Tmem237, Tmem88, Tmem9b, Tomm6, Top3b, Tor1a, Tor1b, Tox3, Tpp1,
Trh, Trmt5, Trmt6, Trpc6, Tspan31, Ucp2, Ufsp1, UGT1A3, UGT2B10, Ugt2b5, Vill, Xpa, Yap1, Ybx1, Zbed3, Zbtb7c, Zfp148, Zfp202, Zfp42, Zfp474, Zfp672, Zfp691, Zfyve1, ZNF362, ZNF623
